# Stomach_Yanagihara05_35genes

Organism: Homo sapiens
Source: GeneSigDB
Tissue: Stomach
Study organism: Human
Platform: Agilent_Human1A
Source paper: PMID 15958054, Table21

Table 2. Genes that show differential expression levels in 44As3 cells as compared with those in HSC-44PE cells

Genes (22):
- AGR2 (anterior gradient 2, protein disulphide isomerase family member)
- BOK (BCL2 family apoptosis regulator BOK)
- CD44 (CD44 molecule (IN blood group))
- CD59 (CD59 molecule (CD59 blood group))
- CUL4B (cullin 4B)
- HGD (homogentisate 1,2-dioxygenase)
- HSPB1 (heat shock protein family B (small) member 1)
- INSIG1 (insulin induced gene 1)
- LGALS1 (galectin 1)
- MCM3 (minichromosome maintenance complex component 3)
- MMP1 (matrix metallopeptidase 1)
- NAP1L4 (nucleosome assembly protein 1 like 4)
- NDUFA1 (NADH:ubiquinone oxidoreductase subunit A1)
- NFE2L3 (NFE2 like bZIP transcription factor 3)
- PODXL (podocalyxin like)
- RPS12 (ribosomal protein S12)
- SYP (synaptophysin)
- THBS1 (thrombospondin 1)
- THBS4 (thrombospondin 4)
- TNC (tenascin C)
- VBP1 (VHL binding protein 1)
- ZNF195 (zinc finger protein 195)
